ZNF600 (zinc finger protein 600)
Homo sapiens, DoRothEA, low-confidence levels D and E

Confidence scale: A (highest, curated) to E (lowest, predicted from motifs or co-expression)

Confidence E, positive mode of regulation (78):
- NUDT5 (nudix hydrolase 5)
- OFD1 (OFD1 centriole and centriolar satellite protein)
- TEPSIN (TEPSIN adaptor related protein complex 4 accessory protein)
- AP1G2 (adaptor related protein complex 1 subunit gamma 2)
- ZNF621 (zinc finger protein 621)
- CLK2 (CDC like kinase 2)
- PIWIL4 (piwi like RNA-mediated gene silencing 4)
- THOC1 (THO complex subunit 1)
- CCNL2 (cyclin L2)
- CATSPER2 (cation channel sperm associated 2)
- FSAF1 (40S small subunit processome assembly factor 1)
- RAD9A (RAD9 checkpoint clamp component A)
- MUTYH (mutY DNA glycosylase)
- ALS2 (alsin Rho guanine nucleotide exchange factor ALS2)
- HIP1R (huntingtin interacting protein 1 related)
- SFI1 (SFI1 centrin binding protein)
- ZNF276 (zinc finger protein 276)
- ZNF675 (zinc finger protein 675)
- ZNF761 (zinc finger protein 761)
- COX19 (cytochrome c oxidase assembly factor COX19)
- PABPC1L (poly(A) binding protein cytoplasmic 1 like)
- LETMD1 (LETM1 domain containing 1)
- ZNF224 (zinc finger protein 224)
- ZNF26 (zinc finger protein 26)
- ZNF700 (zinc finger protein 700)
- ADAT2 (adenosine deaminase tRNA specific 2)
- DGKA (diacylglycerol kinase alpha)
- LGALS8 (galectin 8)
- CHMP4A (charged multivesicular body protein 4A)
- ALG13 (ALG13 UDP-N-acetylglucosaminyltransferase subunit)
- ZC3H8 (zinc finger CCCH-type containing 8)
- PRPF38B (pre-mRNA processing factor 38B)
- MITD1 (microtubule interacting and trafficking domain containing 1)
- GOT2 (glutamic-oxaloacetic transaminase 2)
- TMEM243 (transmembrane protein 243)
- TMCO6 (transmembrane and coiled-coil domains 6)
- USP15 (ubiquitin specific peptidase 15)
- ERCC5 (ERCC excision repair 5, endonuclease)
- METTL3 (methyltransferase 3, N6-adenosine-methyltransferase complex catalytic subunit)
- METTL17 (methyltransferase like 17)
- PAN3 (poly(A) specific ribonuclease subunit PAN3)
- NAA40 (N-alpha-acetyltransferase 40, NatD catalytic subunit)
- IKBKB (inhibitor of nuclear factor kappa B kinase subunit beta)
- ADPGK (ADP dependent glucokinase)
- PAXBP1 (PAX3 and PAX7 binding protein 1)
- HSBP1L1 (heat shock factor binding protein 1 like 1)
- TMEM138 (transmembrane protein 138)
- CYP2R1 (cytochrome P450 family 2 subfamily R member 1)
- TTC19 (tetratricopeptide repeat domain 19)
- FAM111A (FAM111 trypsin like peptidase A)
- ALS2CL (ALS2 C-terminal like)
- ZCCHC8 (zinc finger CCHC-type containing 8)
- ANKHD1-EIF4EBP3 (ANKHD1-EIF4EBP3 readthrough)
- DCAF15 (DDB1 and CUL4 associated factor 15)
- ZNF611 (zinc finger protein 611)
- PHF11 (PHD finger protein 11)
- ZNF254 (zinc finger protein 254)
- PABIR2 (PABIR family member 2)
- TMEM44 (transmembrane protein 44)
- ZMYM6 (zinc finger MYM-type containing 6)
- NFATC2IP (nuclear factor of activated T cells 2 interacting protein)
- S100PBP (S100P binding protein)
- NMRK1 (nicotinamide riboside kinase 1)
- NADSYN1 (NAD synthetase 1)
- MRRF (mitochondrial ribosome recycling factor)
- PARP15 (poly(ADP-ribose) polymerase family member 15)
- IRAK4 (interleukin 1 receptor associated kinase 4)
- IQCB1 (IQ motif containing B1)
- ZNF300 (zinc finger protein 300)
- TSEN54 (tRNA splicing endonuclease subunit 54)
- ZNF121 (zinc finger protein 121)
- DCST2 (DC-STAMP domain containing 2)
- ZNF525 (zinc finger protein 525)
- ZNF195 (zinc finger protein 195)
- ZDHHC6 (zDHHC palmitoyltransferase 6)
- DDX55 (DEAD-box helicase 55)
- SRGAP2 (SLIT-ROBO Rho GTPase activating protein 2)
- ANKMY1 (ankyrin repeat and MYND domain containing 1)
